Curated Gene Ontology annotations of one organism
Evidence codes: ISS sequence or structural similarity

mitochondrial inner membrane (cellular component, GO:0005743)
- MT-CYB (Cytochrome b): located in, ISS

Organism: Genetta maculata
